Organism: Mus musculus
Source: Alliance of Genome Resources disease annotations
Evidence codes: IEA electronic annotation

Associated genes (1):
- Mpz (myelin protein zero): implicated via orthology, IEA based on MPZ (Hsa)

Disease: Charcot-Marie-Tooth disease type 2I
A Charcot-Marie-Tooth disease type 2 that has material basis in heterozygous mutation in the myelin protein-zero gene (MPZ) on chromosome 1q23.
Identifier: DOID:0110158
Synonyms: Charcot-Marie-Tooth disease, axonal, autosomal dominant, type 2I; Charcot-Marie-Tooth disease, axonal, type 2I; Charcot-Marie-Tooth neuropathy, axonal, type 2I; Charcot-Marie-Tooth neuropathy, type 2I; CMT 2I; CMT2I
Parent terms: is a Charcot-Marie-Tooth disease type 2; is a autosomal dominant disease
